Organism: Homo sapiens
Source: Harmonizome dataset GAD Gene-Disease Associations
Set type: disease
Association: gene-disease associations curated from genetic association studies
Measurement: genetic association by data aggregation from genome-wide association and other genetic association studies

Genes (10):
- HLA-B (major histocompatibility complex, class I, B)
- IL10 (interleukin 10)
- BLK (BLK proto-oncogene, Src family tyrosine kinase)
- TLR4 (toll like receptor 4)
- MICA (MHC class I polypeptide-related sequence A)
- HLA-DRB1 (major histocompatibility complex, class II, DR beta 1)
- FAM167A (family with sequence similarity 167 member A)
- BANK1 (B cell scaffold protein with ankyrin repeats 1)
- IL18 (interleukin 18)
- IL2RA (interleukin 2 receptor subunit alpha)

Gene set: giant cell arteritis; temporal arteritis
disease cluster belonging to disease group cardiovascular (Genetic Association Database)
